# postsynaptic recycling endosome (GO:0098837)

Organism: Homo sapiens
Source: miEAA, GO Annotations indirect mature

microRNAs (161):
hsa-miR-1-3p, hsa-miR-106b-5p, hsa-miR-122-5p, hsa-miR-1226-3p, hsa-miR-1253, hsa-miR-125a-5p, hsa-miR-125b-2-3p, hsa-miR-125b-5p, hsa-miR-1267, hsa-miR-127-5p, hsa-miR-1273h-5p, hsa-miR-1279, hsa-miR-129-5p, hsa-miR-1291, hsa-miR-1292-3p, hsa-miR-132-3p, hsa-miR-143-5p, hsa-miR-149-3p, hsa-miR-1537-3p, hsa-miR-154-3p, hsa-miR-1827, hsa-miR-186-5p, hsa-miR-188-5p, hsa-miR-18a-5p, hsa-miR-1910-3p,
hsa-miR-192-5p, hsa-miR-197-3p, hsa-miR-19a-3p, hsa-miR-19b-3p, hsa-miR-206, hsa-miR-214-5p, hsa-miR-215-5p, hsa-miR-24-3p, hsa-miR-26b-5p, hsa-miR-298, hsa-miR-30a-5p, hsa-miR-30b-3p, hsa-miR-30b-5p, hsa-miR-30c-1-3p, hsa-miR-30c-2-3p, hsa-miR-30c-5p, hsa-miR-30d-5p, hsa-miR-30e-5p, hsa-miR-3122, hsa-miR-3148, hsa-miR-320a-3p, hsa-miR-329-3p, hsa-miR-3529-3p, hsa-miR-3609, hsa-miR-3614-3p,
hsa-miR-362-3p, hsa-miR-3650, hsa-miR-3668, hsa-miR-367-5p, hsa-miR-3689a-3p, hsa-miR-3689b-3p, hsa-miR-3689c, hsa-miR-371a-3p, hsa-miR-382-3p, hsa-miR-383-3p, hsa-miR-3913-5p, hsa-miR-3929, hsa-miR-3941, hsa-miR-4251, hsa-miR-4284, hsa-miR-4290, hsa-miR-4294, hsa-miR-4303, hsa-miR-4319, hsa-miR-4329, hsa-miR-4423-5p, hsa-miR-4466, hsa-miR-4478, hsa-miR-4493, hsa-miR-449c-3p,
hsa-miR-450a-1-3p, hsa-miR-4517, hsa-miR-4635, hsa-miR-4649-3p, hsa-miR-466, hsa-miR-4672, hsa-miR-4687-5p, hsa-miR-4728-5p, hsa-miR-4731-5p, hsa-miR-4733-3p, hsa-miR-4746-3p, hsa-miR-4747-5p, hsa-miR-4762-3p, hsa-miR-4780, hsa-miR-4790-3p, hsa-miR-484, hsa-miR-485-5p, hsa-miR-487a-3p, hsa-miR-488-3p, hsa-miR-494-3p, hsa-miR-504-3p, hsa-miR-5089-5p, hsa-miR-5186, hsa-miR-5196-5p, hsa-miR-519d-5p,
hsa-miR-526b-5p, hsa-miR-541-5p, hsa-miR-548ah-5p, hsa-miR-551b-5p, hsa-miR-5580-5p, hsa-miR-5589-5p, hsa-miR-5681a, hsa-miR-5698, hsa-miR-578, hsa-miR-580-3p, hsa-miR-603, hsa-miR-605-3p, hsa-miR-6126, hsa-miR-613, hsa-miR-6134, hsa-miR-619-5p, hsa-miR-623, hsa-miR-634, hsa-miR-6501-5p, hsa-miR-6506-5p, hsa-miR-651-3p, hsa-miR-6511a-5p, hsa-miR-6513-5p, hsa-miR-6514-3p, hsa-miR-665,
hsa-miR-6730-5p, hsa-miR-675-5p, hsa-miR-6752-3p, hsa-miR-6761-5p, hsa-miR-6770-5p, hsa-miR-6775-3p, hsa-miR-6779-5p, hsa-miR-6780a-5p, hsa-miR-6780b-3p, hsa-miR-6785-5p, hsa-miR-6788-5p, hsa-miR-6799-5p, hsa-miR-6807-5p, hsa-miR-6811-3p, hsa-miR-6812-3p, hsa-miR-6847-3p, hsa-miR-6866-3p, hsa-miR-6866-5p, hsa-miR-6883-5p, hsa-miR-6884-5p, hsa-miR-7106-3p, hsa-miR-7106-5p, hsa-miR-7113-3p, hsa-miR-7160-5p, hsa-miR-7162-3p,
hsa-miR-744-3p, hsa-miR-7843-3p, hsa-miR-7854-3p, hsa-miR-7976, hsa-miR-7977, hsa-miR-8055, hsa-miR-8057, hsa-miR-8485, hsa-miR-877-5p, hsa-miR-887-5p, hsa-miR-92a-3p
